Transcription factor: Sox10 (SRY-box transcription factor 10) (part 2 of 2)
Species: Rattus norvegicus
Database: UniBind robust binding sites
Method: ChIP-seq peaks with a well-placed motif match, within 1000 bases of a transcription start site

Genes with a site, most supported first, continued:
ENSRNOG00000062024, Enoph1, Hnrnpdl, Hnrnpd, Fgf5, Mrpl1, Ccng2, Ccni, ENSRNOG00000043813, Scarb2, Cxcl11, Sdad1, Cox18, Mgst3l1, Sult1d1, Uba6, Adgrl3, Igfbp7, Kit, Pdgfra, Usp46, Tmem33, ENSRNOG00000002553, Fam114a1, Tlr6,
Rbpj, ENSRNOG00000050890, Sepsecs, ENSRNOG00000003887, Gnpda2, Prom1, Cd38, Fbxl5, Cpeb2, ENSRNOG00000010598, Lyar, Zbtb49, Crmp1, Man2b2, ENSRNOG00000061779, ENSRNOG00000055319, Tbc1d14, Grpel1, ENSRNOG00000052531, Zfyve28, Cfap99, Nelfa, Uvssa, Maea, Pisd,
Pes1, Mtmr3, Uqcr10, Xbp1, Ccdc117, Gck, H2az2, Vwc2, ENSRNOG00000046536, Plek, Cnrip1, Meis1, Spred2, Rab1a, Ugp2, Commd1, Ahsa2, ENSRNOG00000053274, Bcl11a, Vrk2, ENSRNOG00000059583, Sptbn1, Psme4, Ap3m1, Adk,
ENSRNOG00000006341, Rarb, Oxsm, Atxn7, Abhd6, Ptger2, Psmc6, Cdkn3, LOC120097314, Mapk1ip1l, Dlgap5, Tmem260, Exoc5, Ap5m1, Parp2, Rpph1, Osgep, Apex1, Pip4p1, Pnp, Chd8, Rab2b, Tox4, Mettl3, ENSRNOG00000048808,
Dad1, Abhd4, Mrpl52, Pabpn1, Ngdn, Zfhx2, Tm9sf1, ENSRNOG00000051196, ENSRNOG00000045762, ENSRNOG00000053491, Phf11, ENSRNOG00000060223, Sacs, Kpna3, Spryd7, Ccdc25, Ephx2, Trim35, ENSRNOG00000046753, Stmn4, Gucy1b2, Ctsb, Msra, Kif13b, Fzd3,
Fbxo16, Elp3, Rhobtb2, Egr3, Bin3, Ppp3cc, Bmp1, Reep4, Gfra2, Lpar6, Siah3, Tpt1, Nufip1, Gpalpp1, ENSRNOG00000061423, Rbm26, Gpr180, Mbnl2, Clybl, Ppif, Slmap, Pde12, Il17rd, Ccdc66, Selenok,
Actr8, Nt5dc2, Nisch, Phf7, Bap1, Capn7, Eaf1, ENSRNOG00000057372, Ercc6, Ghitm, LOC108348280, ENSRNOG00000051423, Rab8a, Use1, Gtpbp3, Unc13a, ENSRNOG00000054077, Ccdc124, Arrdc2, Mpv17l2, Ell, ENSRNOG00000058038, Homer3, Sugp2, Armc6,
Ncan, Pbx4, ENSRNOG00000051631, ENSRNOG00000055634, ENSRNOG00000059091, Lzts1, LOC134482366, LOC120097601, Cpe, LOC120097671, LOC134478918, Cbr4, Fbxo8, Cep44, Slc25a4, ENSRNOG00000053793, LOC120097598, Cyp4v3, Pcm1, Mtus1, ENSRNOG00000055088, Prag1, Tnks, Dusp4, Tti2,
Rnf122, Ash2l, LOC120097635, Gpat4, ENSRNOG00000051800, Polb, Slc20a2, Smim19, Vps36, ENSRNOG00000059780, Cln8, Coprs, ENSRNOG00000056910, Upf3a, ENSRNOG00000061995, Cul4a, Pcid2, Naxd, Col4a2, Irs2, Lig4, Ptch1, S100a11l1, Slc71a2, ENSRNOG00000053032,
Tut7, ENSRNOG00000054793, Kif27, Idnk, ENSRNOG00000057787, ENSRNOG00000033993, Faf2, Arl10, Cplx2, Sfxn1, Nfil3, LOC120097976, Bicd2, Kif13a, Jarid2, Riok1, Cage1, Fars2, Lyrm4, Cdyl, Ripk1, Gmds, Mboat1, Gmnn, Hist1h2af,
ENSRNOG00000050478, ENSRNOG00000055946, ENSRNOG00000049649, ENSRNOG00000052593, ENSRNOG00000057799, ENSRNOG00000061185, ENSRNOG00000057720, ENSRNOG00000058263, Btn2a2, ENSRNOG00000056411, ENSRNOG00000058187, ENSRNOG00000053155, ENSRNOG00000054296, ENSRNOG00000054924, ENSRNOG00000059748, ENSRNOG00000057690, Zscan12, Trim27, Stard3nl, Pou6f2, Yae1, Mplkip, C17h7orf25, Ggps1, Tbce,
Zeb1, Crem, Epc1, Idi1, Wdr37, ENSRNOG00000058305, ENSRNOG00000048518, Usp6nl, Nudt5, Cdc123, Mcm10, Sephs1, Prpf18, Dclre1c, ENSRNOG00000048514, Rsu1, ENSRNOG00000041549, Nsun6, Nebl, Commd3, Armc3, Gpr158, ENSRNOG00000046845, Npc1, Ankrd29,
Impact, ENSRNOG00000060341, ENSRNOG00000059577, Dtna, ENSRNOG00000047261, Rnf125, B4galt6, LOC120098376, Map3k2, Wdr36, Nme5, Cdc25c, Lrrtm2, Sil1, Spata24, Eif4ebp3, Apbb3, Ik, Ndufa2, Fchsd1, Spry4, Lars1, Ppp2r2b, Stk32a, Atg12,
Ap3s1, Hsd17b4, Sncaip, Zfp608, Phax, Ctxn3, Slc27a6, Smim3, ENSRNOG00000030321, Gnal, Elac1, C18h18orf32, Smad7, ENSRNOG00000043171, Rbfa, Slc66a2, Rttn, Ciao2b, Pdp2, Cmtm4, Ndrg4, Gins3, Katnb1, Nup93, Ogfod1,
Nudt21, Large1, ENSRNOG00000055181, Fto, Rpgrip1l, Itfg1, Phkb, Tbc1d9, Tecr, Gipc1, Zswim4, C19h19orf53, ENSRNOG00000054344, Trmt1, Gcdh, Hook2, Tnpo2, Gab1, Smarca5, Otud4, Smad1, ENSRNOG00000055381, Cbfb, Matcap1, Plekhg4,
Zdhhc1, Atp6v0d1, Pard6a, Acd, Ranbp10, Tsnaxip1, Thap11, ENSRNOG00000052379, Dpep2, Nfatc3, Sntb2, Pdf, Hydin, Atxn1l, Ist1, Dhodh, ENSRNOG00000032799, ENSRNOG00000057385, ENSRNOG00000054393, Vat1l, Dynlrb2, Cenpn, C19h16orf46, Mlycd, Gins2,
ENSRNOG00000053910, Banp, Cdt1, Drc4, Nup133, Abcb10, Fam89a, Trim67, ENSRNOG00000049900, Tomm20, Snora14b, ENSRNOG00000055152, Itgb1, ENSRNOG00000045403, ENSRNOG00000058995, Glrx, Rhobtb3, Arsk, ENSRNOG00000062218, Hapln1, Zcchc9, Homer1, Iqgap2, Poc5, Cert1,
Polk, ENSRNOG00000058744, Mrps27, Ptcd2, Bdp1, Ccnb1, Sgtb, Dimt1, Ercc8, Ndufaf2, Rab3c, Plk2, Ankrd55, ENSRNOG00000052833, Isl1, Nnt, C2h5orf34, ENSRNOG00000027263, Hmgcs1, Zbtb35, Fbxo4, Oxct1, Card6, Prkaa1, Dnajc21,
Rai14, Drosha, C2h5orf22, ENSRNOG00000059376, Myo10, Ankh, LOC134478800, Snx16, Fabp5, Pag1, Zbtb10, Zc2hc1a, Pex2, Bhlhe22, Armc1, Cp, Hps3, Hltf, Gyg1, Nlgn1, Phc3, Dnajc19, ENSRNOG00000055532, Mccc1, ENSRNOG00000054039,
Arsl, Ccna2, Pgrmc2, Sclt1, C2h4orf33, ENSRNOG00000052002, ENSRNOG00000038218, Foxo1, ENSRNOG00000059218, Cog6, Ufm1, Supt20h, Dclk1, Serp1, Eif2a, Gmps, Gfm1, ENSRNOG00000028561, ENSRNOG00000058126, Sptssb, ENSRNOG00000053028, Map9, Fga, Sfrp2, Tmem131l,
ENSRNOG00000062204, Cd1d1, Prcc, Hdgf, Bcan, Naxe, Cct3, Tsacc, Pmf1, Mex3a, Lamtor2, Ubqln4, ENSRNOG00000062128, Arhgef2, Syt11, Zbtb7b, Lenep, ENSRNOG00000053928, Chrnb2, Rps27, Ilf2, Npr1, Chtop, Psmb4, Psmd4,
Setdb1, ENSRNOG00000052421, Golph3l, Ensa, Ciart, Anp32e, Sv2a, ENSRNOG00000030736, ENSRNOG00000045753, ENSRNOG00000060042, ENSRNOG00000028975, ENSRNOG00000051920, ENSRNOG00000051852, Txnip, AABR07012592.1, Polr3gl, Bcl9, Chd1l, Phgdh, LOC120101247, Spag17, Igsf3, Sike1, Hipk1, Ptpn22,
Rsbn1, Mov10, ENSRNOG00000052798, Rbm15, Strip1, Rnpc3, Plppr5, ENSRNOG00000051918, Gclm, ENSRNOG00000040385, ENSRNOG00000009835, Camk2d, Larp7, Rrh, Gar1, Ostc, Tet2, Cxxc4, Bdh2, Ppp3ca, Trmt10a, Adh4, Tspan5, Lmo4, Hs2st1,
Selenof, ENSRNOG00000058534, Prkacb, Dnajb4, Fubp1, Trim39, Ppp1r18, ENSRNOG00000057822, Rxrb, Slc39a7, Fkbpl, Atf6b, Ddx39b, Snord84, Hspa1a, Prrc2a, Pfdn6, Wdr46, Bak1, Ggnbp1, Srpk1, Srsf3, Cpne5, Taf11, Fance,
Cmtr1, ENSRNOG00000049970, Rrp1, Ube2g2, Lss, ENSRNOG00000001239, Ggt5, Ggt1, Specc1l, ENSRNOG00000046078, Fam13c, Ccdc6, Snord65c, Cdk1, Sirt1, Dnajc12, Pbld1, Hnrnph3, Rwdd1, Micu1, Tysnd1, Kifbp, Gopc, ENSRNOG00000061091, Asf1a,
Tbc1d32, Hsf2, Tspyl4, Tube1, Fam229b, Fyn, ENSRNOG00000059255, U3l5, Smpd2, Ppil6, Foxo3, Sesn1, Cep57l1, Sobp, 9030612E09Rikl, Rtn4ip1, Qrsl1, Ehmt1, Zmynd19, Nelfb, Stpg3, Tprn, Ssna1, Anapc2, Man1b1,
Dpp7, Abca2, Paxx, Edf1, Tmem141, Tmem250, Cacfd1, LOC120102096, Mrps2, Ralgds, Zer1, Phyhd1, Miga2, ENSRNOG00000056717, Ier5l, ENSRNOG00000047244, Ntmt1, Tor1b, Tor1a, Usp20, Exosc2, Slc25a25, Rab14, Gsn, Rbm18,
Mrrf, ENSRNOG00000058460, Igkv2-112l2, Or7c74, Elob-ps13, Zbtb26, Rabgap1, ENSRNOG00000046137, Arpc5l, Golga1, Ppp6c, ENSRNOG00000059612, Acvr2a, Orc4, Epc2, ENSRNOG00000057007, Cacnb4, Rprm, Stk39, Bbs5, Ssb, Hat1, ENSRNOG00000052533, Sp3, Atf2,
ENSRNOG00000055699, ENSRNOG00000055150, Agps, Ift70b, Fkbp7, Plekha3, ENSRNOG00000054867, Ube2e3, Ppp1r1c, Zc3h15, Clp1, Smtnl1, Timm10, ENSRNOG00000050566, Olr726, Nup160, Chrm4, Pex16, Accs, Hsd17b12, Iftap, Cat, Hipk3, Cstf3, Tcp11l1,
ENSRNOG00000004926, Lgr4, Ccdc34, Lpcat4, Slc12a6, Katnbl1, Fmn1, Arhgap11a, ENSRNOG00000005209, Srp14, Bmf, Bub1b, Ccdc9b, Dnajc17, Zfyve19, Vps18, Rpap1, Sptbn5, Ehd4, Tmem87a, Ganc, Cdan1, Ttbk2, ENSRNOG00000012419, Tubgcp4,
Map1a, ENSRNOG00000015277, Serinc4, ENSRNOG00000015703, B2m, Afg2b, Bloc1s6, Sema6d, Myef2, Cops2, Galk2, Fgf7, Snrnp200, Stard7, Mrps5, Bcl2l11, Ckap2l, Sirpa, Dnaaf9, ENSRNOG00000056016, Spef1, Cenpb, Adra1d, Prnp, Rassf2,
Cds2, Trmt6, Mcm8, ENSRNOG00000043842, Tasp1, Naa20, Crnkl1, Kiz, Cst3, Pygb, Nsfl1c, Fam110a, Srxn1, Hm13, ENSRNOG00000048779, Tm9sf4, Mapre1, Necab3, Eif2s2, Dynlrb1, Tp53inp2, Gss, Edem2, Eif6, Rprd1b,
ENSRNOG00000056302, Dhx35, Chd6, Srsf6, Sdc4, Wfdc2, Acot8, Zswim3, Tp53rkb, Cse1l, Zfp64, Rtf2, Rbm38, Pmepa1, Npepl1, Atp5f1e, Prelid3b, Cables2, Dido1, Birc7, Gmeb2, Stmn3, Zbtb46, Dnajc5, Uckl1,
Nom1, Ube3c, ENSRNOG00000041521, Xrcc2, Abcf2, Tmub1, Abcb8, ENSRNOG00000047709, Tomm7, Srpk2, Fam185a, Fgl2, Gnai1, Sema3a, ENSRNOG00000041321, Abcb1a, Cdk14, Cyp51, Gatad1, Vps50, Asns, Samtor, Tes, Wnt2, ENSRNOG00000058677,
Tspan12, Ing3, Fam3c, Wasl, Gpr37, Calu, Tnpo3, Smo, Zc3hc1, Akr1b10, Cald1, Dgki, Creb3l2, Ift56, Fmc1, Mkrn1, Casp2, Pdia4, Zfp398, Krabd3, ENSRNOG00000024795, Repin1, Zfp775, Tra2a, Ccdc126,
Creb5, LOC120102675, Kbtbd2, Ppm1k, Fam13a, Gng12, Eif2ak3, Krcc1, ENSRNOG00000057074, Tcf7l1, LOC120102725, Gcfc2, Mrpl19, Hk2, Aup1, Htra2, Slc4a5, Bola3, ENSRNOG00000014092, Spr, Sfxn5, Cct7, Pradc1, Timcc, Snrpg,
Pcyox1, Tia1, Gmcl1, Antxr1, Copg1, H1f10, ENSRNOG00000052860, Podxl2, Chchd6, Mrps25, LOC120102630, Uba3, Frmd4b, Ppp4r2, Trnt1, LOC120102573, Vhl, Mkrn2, Mbd4, Ift122, Zfand4, ENSRNOG00000061410, ENSRNOG00000014552, Bms1, Cacna2d4,
Kdm5a, Slc25a18, Bcl2l13, Pex26, ENSRNOG00000061170, Necap1, Lpcat3, AC115420.4, Vamp1, Tnfrsf1a, ENSRNOG00000028279, Magohb, ENSRNOG00000007115, Cdkn1b, Mgp, Mgst1, Recql, Golt1b, Ldhb, ENSRNOG00000055897, Lmntd1, Tuba3b, Itpr2, Tm7sf3, Rep15,
Ergic2, Gdap1, Terf1, Prex2, Arfgef1, Vcpip1, ENSRNOG00000060709, Rb1cc1, Lypla1, Mrpl15, Fam110b, ENSRNOG00000009137, Sdcbp, ENSRNOG00000057656, ENSRNOG00000058791, ENSRNOG00000055469, Virma, ENSRNOG00000059459, Pdp1, Tmem67, Cibar1, Otud6b, Wwp1, Tstd3, Pnisr,
Fbxl4, Manea, Casp8ap2, Lyrm2, Ankrd6, Rngtt, ENSRNOG00000054464, ENSRNOG00000011990, Ubap1, Dctn3, Stoml2, Atosb, Ccdc107, LOC148005763, Rgp1, Gba2, ENSRNOG00000059030, Reck, Zcchc7, ENSRNOG00000053369, Zbtb5, Fbxo10, Tomm5, Xpa, Plppr1,
Nipsnap3b, Abca1, Slc44a1, C5h9orf152, Or2k2, Ecpas, Ptbp3, ENSRNOG00000049085, Kiaa1958, ENSRNOG00000006719, Megf9, ENSRNOG00000042840, Dmac1, Snapc3, Ccdc171, ENSRNOG00000006721, Focad, ENSRNOG00000052092, LOC134479080, Cdkn2a, Cdkn2b, Elavl2, Caap1, Plaa, Fggy,
Prkaa2, Ndc1, ENSRNOG00000050174, ENSRNOG00000050339, Calr4, Foxd2, ENSRNOG00000051636, Cmpk1, ENSRNOG00000057688, Efcab14, Mmachc, Ccdc163, ENSRNOG00000054377, Kif2c, ENSRNOG00000061093, Dmap1, Slc6a9, Atp6v0b, Dph2, Hyi, Elovl1, Cdc20, ENSRNOG00000062258, Zfp691, C5h1orf50,
P3h1, Ccdc30, ENSRNOG00000053773, Col9a2, Zmpste24, Cap1, Trit1, Macf1, Ndufs5, Airim, Cdca8, Mrps15, ENSRNOG00000026978, Eva1b, Ago4, Ncdn, Kiaa0319l, Ptpru, Mecr, Srsf4, Ythdf2, Phactr4, Sesn2, Atp5if1, Eya3,
Xkr8, Ahdc1, Gpatch3, Dhdds, Stmn1, ENSRNOG00000045542, Maco1, Srrm1, Mir6333, Srsf10, Gale, Id3, Kdm1a, Cdc42, Hspg2, Usp48, Ubr4, Tas1r2, Zbtb17, ENSRNOG00000054558, ENSRNOG00000054302, Tardbp, Ube4b, Nmnat1, Lzic,
Slc2a5, Ca6, Park7, Camta1, ENSRNOG00000060368, Tmem52, Atad3a, Ccnl2, Ube2j2, C5h1orf159, Agrn, Klhl17, Hnrnpll, Ttc39d, Srsf7, ENSRNOG00000030319, LOC120093297, ENSRNOG00000056625, Zfp36l2, Plekhh2, ENSRNOG00000015415, Mcfd2, ENSRNOG00000061981, Mtm1, Alkbh8,
Ttc27, Birc6, Yipf4, Spast, Pcare, Togaram2, Babam2, Rbks, Gckr, Nrbp1, ENSRNOG00000008605, Cenpa, Selenoi, Ptrhd1, Cenpo, Ncoa1, Sf3b6, Laptm4a, Gen1, Smc6, ENSRNOG00000060065, Rock2, Cimip5, Pdia6, Atp6v1c2,
Ywhaq, Taf1b, Id2, ENSRNOG00000008551, Sntg2, Fam110c, Cbll1, Bcap29, Hbp1, Ccdc71l, ENSRNOG00000043366, Tspan13, Crppa, Etv1, ENSRNOG00000004282, Nrcam, Arhgap5, 2700097O09Rikl, Srp54a, ENSRNOG00000046391, Prorp, Ppp2r3c, Mbip, Fkbp3, Fancm,
Klhdc2, ENSRNOG00000060584, Nin, Tmx1, Gpr135, L3hypdh, Mnat1, Snapc1, Kcnh5, Akap5, Churc1, Fut8, Atp6v1d, Eif2s1, Pigh, Zfp36l1, Exd2, Ttc9, Map3k9, Dcaf4, Zfyve1, Psen1, Acot2, Acot5-ps1, Dnal1,
Erg28, Ttll5, Ift43, Gpatch2l, Irf2bpl, Cipc, Adck1, ENSRNOG00000054202, Tshr, Gtf2a1, Sel1l, Trip11, Itpk1, Prima1, Otub2, ENSRNOG00000061032, Dicer1, ENSRNOG00000048986, Ccnk, Yy1, Slc25a29, Mir345, Wars1, ENSRNOG00000056115, ENSRNOG00000058746,
Mok, ENSRNOG00000058990, Traf3, Mark3, ENSRNOG00000053458, Adss1, Cdca4, Btbd6, Pacs2, Dync2i1, Mir153, Rapgef5, Cdca7l, Sp4, Arl13b, Atp5f1b, Pan2, Cnpy2, ENSRNOG00000042233, Pa2g4, Gna11, Mfsd12, Cactin, Dapk3, Thop1,
Gadd45b, Tmprss9, ENSRNOG00000019247, Sf3a2, LOC120093905, Tcf3, Uqcr11, Pcsk4, Reep6, Apc2, Ndufs7, Efna2, Gpx4, Med16, Palm, Rnf126, Tpgs1, C2cd4c, Mier2, ENSRNOG00000057588, 2610008E11Rikl, Hacl2, Brd4, Cyp4f5, ENSRNOG00000062306,
Marchf2, Prdm4, Pwp1, ENSRNOG00000006987, Aldh1l2, Txnrd1, Tdg, Uqcc6, ENSRNOG00000059844, Gnptab, Actr6, Snrpf, ENSRNOG00000055887, Vezt, Fgd6, Btg1, Dusp6, E2f7, Glipr1l1, ENSRNOG00000003993, Zfc3h1, Saxo6, Cand1, Msrb3, Wif1,
ENSRNOG00000047598, Cdk4, Dtx3, Kif5a, Dctn2, Gli1, Shmt2, Lrp1, Stat6, Rpl30, Polr2k, Rrm2b, Dpys, ENSRNOG00000004387, Rad21, ENSRNOG00000046124, Tnfrsf11b, Tbc1d31, Atad2, Fbxo32, Tmem65, Mtss1, Myc, Asap1, Hhla1,
Kcnq3, Zfat, Ago2, Ptk2, Ly6l, Gli4, Top1mt, Parp10, Tmem276, ENSRNOG00000056922, Card10, Nol12, Triobp, Ddx17, ENSRNOG00000013892, Sun2, Tab1, Rps19bp1, St13, Zc3h7b, Aco2, Phf5a, Snu13, Poldip3, Rnu12,
Ttll1, Samm50, ENSRNOG00000021671, Atxn10, Gramd4, Hdac10, Sbf1, Alg10, ENSRNOG00000051808, Irak4, Rapgef3, Slc48a1, Hdac7, Tmem106c, Cacnb3, Arf3, Kmt2d, Lmbr1l, AC114446.1, Mcrs1, Bcdin3d, Aqp2, Dip2b, Tfcp2, ENSRNOG00000004725,
Krt80, Myg1, Sp7, Sp1, Prr13, Atp5mc2, Cbx5, ENSRNOG00000060886, Pdgfd, ENSRNOG00000060907, Birc2, Mtmr2, Cep57, Fam76b, Dnmt1, S1pr2, Cdc37, Keap1, Ilf3, Qtrt1, Tmed1, Ldlr, Spc24, Elavl3, Zfp653,
Elof1, Bbs9, ENSRNOG00000056108, Septin7, B3gat1, Zbtb44, ENSRNOG00000057551, Stt3a, Tmem218, Ccdc15, LOC134480030, Or10d5b, Zfp202, Jhy, ENSRNOG00000008305, Tbcel, Dpagt1, H2ax, ENSRNOG00000057300, Trappc4, Rps25, AC105645.5, Bcl9l, Arcn1, Atp5mg,
Ube4a, Sidt2, Zpr1, ENSRNOG00000053732, Nkapd1, Pih1d2, ENSRNOG00000010402, Cryab, Fdxacb1, Ddx10, ENSRNOG00000009008, Dnaja4, Fbxo22, Rcn2, ENSRNOG00000060961, Snx33, Neil1, Scamp5, Cd276, Adpgk, Celf6, Parp6, LOC100360522, ENSRNOG00000057119, Iqch,
Aagab, Smad6, Snapc5, Megf11, Ints14, ENSRNOG00000052027, Parp16, Pdcd7, Oaz2, Usp3, ENSRNOG00000061552, Vps13c, ENSRNOG00000051813, Pigb, Rsl24d1, Atosa, Gclc, Zfp949, Tmed3, Morf4l1, Mrps22, Pik3cb, Mras, Dbr1, ENSRNOG00000057020,
Stag1, Msl2, Cep63, Anapc13, Topbp1, Cdv3, Acad11, Uba5, Dnajc13, Cpne4, Mrpl3, ENSRNOG00000046630, Glyctk, Rbm15b, Cish, Rassf1, Tusc2, Mon1a, Traip, ENSRNOG00000019932, Gmppb, Usp19, Qrich1, Ip6k2, Smarcc1,
Setd2, Ccdc12, Nbeal2, Pdcd6ip, Susd5, Cmc1, Acvr2b, AABR07071739.1, Wdr48, ENSRNOG00000046358, Tcaim, Zkscan7, ENSRNOG00000052222, Tmem42, Lars2, Sacm1l, Satb1, ENSRNOG00000056784, Brcc3, Dennd1c, Slc25a23, Khsrp, Gtf2f1, Mllt1, ENSRNOG00000033473,
Dpp9, Med20, Bysl, Ccnd3, Taf8, Mrps10, Mea1, Klhdc3, Srf, Ttbk1, Yipf3, Polr1c, Slc35b2, Rcan2, Mcm3, Rims1, Dst, Prim2, ENSRNOG00000057174, AABR07067388.1, Lman2l, Cox5b, Rnf149, ENSRNOG00000052452, ENSRNOG00000055904,
Mfsd6, Nemp2, Nab1, Pgap1, Ankrd44, Ndufb3, Cflar, Tmem237, Fzd7, Sumo1, Bmpr2, Fam117b, Wdr12, ENSRNOG00000051812, Ndufs1, Eef1b2, Mdh1b, Fastkd2, Idh1, Unc80, Rpe, Lancl1, Bard1, Fn1, AABR07068042.1,
ENSRNOG00000057887, Tmem169, Pecr, Tmbim1, Pnkd, Cnot9, Plcd4, Bcs1l, Zfp142, Cyp27a1, AC132020.1, Abcb6, Atg9a, Ankzf1, Dnpep, Stk11ip, Epha4, ENSRNOG00000054773, Dner, Mir5126, Itm2c, Sh3bp4, ENSRNOG00000036543, Ilkap, ENSRNOG00000052493,
ENSRNOG00000059110, Kif1a, Nudt12, ENSRNOG00000055878, Vapa, Ptprm, Tgif1, ENSRNOG00000015733, LOC120094915, ENSRNOG00000030644, AY172581.14, AY172581.1, ENSRNOG00000030371, ENSRNOG00000033299, AY172581.5, AY172581.16, ENSRNOG00000033615, Uxt, Usp11, Rp2, Fundc1, ENSRNOG00000060484, Rpgr, Suv39h1, Gripap1,
Praf2, Ccdc22, Nudt11, Wnk3, Kdm5c, Mid1, Hccs, ENSRNOG00000059177, LOC120099521, Yy2, Prdx4, Prkx, Pnpla4, Prrg1, Nono, Taf1, Ogt, Zdhhc15, Brwd3, ENSRNOG00000002280, Pou3f4, Chm, Tspan6, Zmat1, Tceal8,
Tmsb15b2, Tbc1d8b, Nxt2, Capn6, ENSRNOG00000061621, Lrch2, Slc25a5, Rpl39, Mcts1, Thoc2, Stag2, ENSRNOG00000052130, Nsdhl, Cetn2, Gdi1, ENSRNOG00000059675, Irak1, Naa10, Plxnb3, Bcap31, Abcd1, Haus7, Ints6l, Htatsf1
